Branched-chain keto acid dehydrogenases (BCKDH)
Drosophila melanogaster, FlyBase gene groups

Identifier: FBgg0001712
Parent terms: subgroup of Aldehyde or oxo oxidoreductases, disulfide as acceptor (OXRAOD)

Members (2):
- BckdhA (Branched chain keto acid dehydrogenase E1 subunit alpha)
- BckdhB (Branched chain keto acid dehydrogenase E1 subunit beta)
